Gene list: diabetic retinopathy
Species: Homo sapiens
Database: Harmonizome dataset DISEASES Text-mining Gene-Disease Association Evidence Scores
Description: Disease of the RETINA as a complication of DIABETES MELLITUS. It is characterized by the progressive microvascular complications, such as ANEURYSM, interretinal EDEMA, and intraocular PATHOLOGIC NEOVASCULARIZATION. (Experimental Factor Ontology, EFO_0003770)
Set type: disease
Association: gene-disease associations from automated text-mining of biomedical literature
Measurement: association by text-mining

Genes (465):
VEGFA, INS, AKR1B1, STK38, ALB, ICAM1, OCLN, IGF1, HBA1, HBA2, FLT1, ACE, ANGPT2, FN1, NOS3, TJP1, CLDN5, CASP3, FGF2, CCL2, SOD2, CDH5, AGER, CCN2, VCAM1,
KDR, AKT1, SST, VWF, ANGPT1, PGF, TGFB1, MMP9, ATP6AP2, MMP2, DECR1, OPN4, EDN1, RHO, IL6, MLXIPL, SUCNR1, HIF1A, SERPINF1, SERPINE1, IGFBP3, KCNIP3, TNF, PPARG, COL18A1,
PLG, HS6ST3, AOC3, FDX1, SORD, PDGFB, TGFB2, IL1B, GLUL, IGSF21, KCNJ10, DNTT, AGTR1, TMEM63B, CXCL8, SEBOX, INSR, SLC2A1, KLKB1, GPX1, GPX5, CAT, FGF1, CLDN1, GPX4,
TIMM44, CCN1, THBS1, CLDN7, TMEM217, POU4F1, BDNF, CARHSP1, COMMD6, LAMA3, LRP6, GFAP, F8, ALLC, EPOR, PDGFC, IGFBP1, ADM, TIMP1, KLK1, CRP, SELE, RPE65, HMGB1, ANXA5,
TIMP3, VEGFB, BAX, ARHGEF15, SPTBN5, ATF4, PLVAP, KNG1, CEP162, CXCL12, SETD7, FYN, UCP2, SLC1A3, CASP14, GSR, TVP23B, EPO, C1orf167, MYO5C, SERPINC1, CD34, PLAT, SH3BP4, HGF,
SYP, PF4, NID1, TIMP2, OGT, GCG, MAPK8, APOB, NPY2R, COG2, TXNIP, NRP1, NOX4, SOD3, ADCYAP1, NAGPA, SGF29, THBD, SAG, SSTR2, PARP1, GJA1, APLNR, AIF1, TFAM,
OPTC, ARL4C, REN, JUN, NGF, CHN2, MTHFR, RPS21, DGKD, CXCL10, TNC, APOA1, ELOVL2, SGIP1, DUSP11, SIGMAR1, AGK, ZDHHC23, TREX2, GAPDH, PPARA, PLXDC1, HEYL, PTX3, RHOJ,
ATF6, LOX, LEP, FDXR, GADD45G, CEP135, NSMAF, IRS1, DHX58, RCVRN, RAX, ACTB, DDAH1, PTGS2, CRYBA1, MET, GRIA4, ZMYM5, ENTPD5, RAC2, ACTG1, ARHGAP22, SPATA13, SLC25A21, DNAH8,
CAV1, CAPN1, TBXAS1, GLO1, TAS1R1, MGST1, GLP1R, ESAM, RBP3, CACNA1B, MMP1, CLEC11A, BMP8B, WDR20, GH1, AQP4, TCF7L2, LCN1, ENY2, CAPZB, KDM1A, SEPTIN8, ADRB3, HMGCR, ITGAM,
EXOC7, HRC, EDNRA, NPY, DMRTA1, PLXDC2, SERPINF2, GSAP, SRSF6, PRR4, AGT, UCP1, SELP, KMT5C, FRMD3, EPHB4, CCL3, SLC22A9, DDAH2, EDA, LACRT, GRIA1, P2RX7, MSRB1, FASLG,
HCAR2, PER1, CARD17P, TIMM23, MMP10, RBP4, OXR1, BTC, HLA-DMA, SSTR1, IGFBP2, CYGB, HSPB1, HSPA6, AIFM1, ITGAL, CFH, CADM1, TSPO, ADRB1, DFFB, PRKRA, PLPP3, PTGIR, MIOX,
CALCR, IGF1R, F3, MMS19, PON2, SDC2, NPPA, HP, ENPP2, F12, HPR, CREB1, CFAP74, HMOX1, NPR3, NDP, PDGFRB, COTL1, CNTF, ANG, GBP2, EIF4EBP2, MYSM1, CAPN10, NOTCH1,
UGCG, LPAR3, HERPUD1, OR10A4, SEMA3A, DDIT4, SUV39H2, EDN2, CST3, EIF2AK3, CD36, PHIP, KCNMA1, MAPK3, NTN1, NUTF2, GJC3, ETS1, TKT, ELOVL1, CGN, RING1, SMOC2, RGR, BDKRB1,
LDLRAD4, SIK2, MPDZ, TRIP11, PON1, AQP11, LPA, SCG2, SRC, WTAP, SMAD2, PRL, RS1, ITIH2, ELOVL4, MGAT5, UTS2, CLSTN1, NGFR, LAMB2, ELAVL1, AQP6, PPBP, TF, WNT1,
MAPK14, LPCAT1, CCN4, DUOX2, CRYBB2, SELL, CTSF, CARD10, SERPINA4, STAT3, SLC17A5, MMP14, RP1L1, TUBA1B, PPT1, IRX6, LAMA4, GLB1, ARHGEF9, MTM1, CYP11A1, TBX1, SSTR3, IRS2, CD63,
CSH1, CSH2, NAAA, NDUFS2, SORL1, APOA4, PEX19, CXCL5, CA1, SYCN, SLC6A6, HPX, ABL2, PER3, CYP2J2, RFC2, GPNMB, NKX6-2, PROM1, NADK, DHDH, SLC22A7, SEPTIN11, KANK1, EFNA5,
ARHGEF16, MEGF6, CROCC, SIVA1, PDCL, PTGES3, SLC7A4, SV2A, SCNN1A, AQP5, SRSF5, FGF21, EFNB2, SLC3A1, CAPN5, ROBO4, POR, BDKRB2, SLC28A1, CHI3L1, VASH1, CD47, PHYH, ANGPTL6, CAMK4,
CCL5, SLC5A4, FCN3, APOH, MT1A, CORT, HAS1, FGF5, CYB5A, AHR, NDUFS7, SLC29A2, MT2A, LTF, LAD1, SLC22A2, IGBP1, DCT, ABCA2, CYP20A1, LAMP1, GOLPH3, SLC30A10, MMP3, CXCL6,
NEO1, MMP7, HSP90AB1, GHR, SLC22A8, CCL1, CREM, SLC7A9, PIGF, GPR176, CCL11, ROBO1, PIK3R1, GAD2, EPHB3
